# azurophil granule membrane

Organism: Homo sapiens
Source: Gene Ontology annotations
Aspect: cellular component
Evidence codes: IDA direct assay; IEA electronic annotation; TAS traceable author statement

The lipid bilayer surrounding an azurophil granule, a primary lysosomal granule found in neutrophil granulocytes that contains a wide range of hydrolytic enzymes and is released into the extracellular fluid.

Genes annotated directly (5):
- AZU1 (azurocidin 1): located in, IDA PMID:2312733
- LAMP1 (lysosome associated membrane protein 1): located in, TAS; IEA
- LAMP2 (lysosome associated membrane protein 2): located in, TAS; IEA
- VAMP7 (vesicle associated membrane protein 7): located in, IDA (part of neutrophil) PMID:16677249
- VAMP8 (vesicle associated membrane protein 8): located in, IDA (part of neutrophil) PMID:16677249; TAS

Genes annotated directly: located in, TAS (53):
GAA, CKAP4, BST2, C3AR1, GLIPR1, FPR1, RAP1B, DDOST, HLA-H, ARL8A, TOM1, B4GALT1, STOM, RAB3D, CDC50A, ABCA13, SURF4, VNN1, ATP11B, LAMTOR1, PIGR, VAPA, BRI3, NFAM1, CEACAM6,
PSEN1, RAB5C, CEACAM8, CD63, ATP6V0C, SYNGR1, MAGT1, NCSTN, DNAJC13, SLCO4C1, TMEM179B, MANBA, NDUFC2, ATP8A1, SNAP29, CPNE1, IRAG2, RAB44, RAB37, PSAP, MGST1, CMTM6, CD68, ACP3, DNAJC5,
LPCAT1, PRCP, CPNE3

Shown not to apply (1):
- VAMP1 (vesicle associated membrane protein 1): located in, IDA PMID:11391393

Identifier: GO:0035577
Synonyms: primary granule membrane
Parent terms: is a lysosomal membrane; is a secretory granule membrane; part of azurophil granule
